Organism: Homo sapiens
Source: CellMarker 2.0
Tissue: Brain
Condition: normal

Marker genes (3):
- SST (somatostatin): review (PMID 32514083)
- CALB1 (calbindin 1): review (PMID 32514083)
- NPY (neuropeptide Y): review (PMID 32514083)

Cell type: Somatostatin interneuron, Brain
Papers: Transcriptional and imaging-genetic association of cortical interneurons, brain function, and schizophrenia risk. Nature communications 2020 (PMID 32514083)
